Relations of Homo sapiens FAHD2B in curated interaction databases, through Pathway Commons

FAHD2B interacts with BOLA3 (BioGRID) [PMID 33961781]; CHMP2A (BioGRID) [PMID 33961781]; DBT (BioGRID) [PMID 33961781]; DCAF6 (BioGRID) [PMID 33961781]; EIF1AX (BioGRID) [PMID 33961781]; FAHD2A (IntAct/BioGRID) [PMID 26186194, 28514442, 33961781]; FECH (BioGRID) [PMID 33961781]; GBP1 (BioGRID) [PMID 33961781]; GGT7 (BioGRID) [PMID 33961781]; HSPD1 (IntAct/BioGRID) [PMID 28514442, 33961781]; TRIM67 (BioGRID) [PMID 36215168].